regulation of heterochromatin formation
Drosophila melanogaster, Gene Ontology annotations

Any process that modulates the frequency, rate, extent or location of heterochromatin formation.

Identifier: GO:0031445
Synonyms: regulation of heterochromatin assembly
Parent terms: is a regulation of gene expression; is a regulation of heterochromatin organization
Regulates: regulates heterochromatin formation
Child terms with annotated genes: regulation of regulatory ncRNA-mediated heterochromatin formation (1); negative regulation of heterochromatin formation (10); positive regulation of heterochromatin formation (11); regulation of pericentric heterochromatin formation (2)
Aspect: biological process
Evidence codes: IBA biological aspect of ancestor; IMP mutant phenotype

Genes annotated directly (1):
- Acf (ATP-dependent chromatin assembly factor large subunit): involved in, IMP PMID:20843858; IBA

Further genes annotated to more specific terms (22):
Bap60, Bre1, bur, hop, HP1b, Jasper, Kdm3, lwr, Mekk1, mle, mu2, mute, pgc, Sirt6, snoRNA:U3:9B, Snp, Stat92E, Su(var)3-7, Ubc6, Ulp1, Usp7, wge
